# MYB67 (AT3G12720) (part 4 of 5)

Organism: Arabidopsis thaliana
Source: AGRIS AtRegNet

DAP-seq targets, PMID 27203113, continued:
WRKY58, PUT2, RLP22, AT3G23860, AT2G16860, AT5G52940, AT1G03520, AT3G50990, IPT8, AT1G11200, AT1G62410, AT3G49400, NF-YC5, RVE8, APK, SLP2, AT2G21630, AT4G27875, AT4G32390, AT4G21110, DCP2, AT2G48130, Tic22-IV, MLO15, CAL,
AT1G18470, AtMT4a, AT5G43450, PAH1, TT4, BSL1, AT1G42480, RAC3, LIL3:1, P40, AT5G44040, AT3G55646, AT3G46911, AT5G19830, AT3G17200, AT1G10350, G6PD6, NAC046, AT1G33470, AT2G22590, sks5, ESP4, NHO1, AT3G54630, EMB2777,
AT5G11710, FKBP15-1, FMN/FHY, G18E, AT3G61300, AT3G60340, AT1G59453, AT4G17990, AT3G23840, AT5G13260, LHCB5, AT4G28030, RAP2.11, AT5G05820, NUB, HOG1, AT2G40116, AT3G46800, AT2G30230, AT1G34320, AT3G05050, AT1G67325, SCO1, AT1G20070, AT5G22100,
AT1G66220, AT5G45220, AT1G67792, AT5G10278, CB5-C, AT2G28720, ATSK12, GLP4, CER4, AT1G15350, IVD, AT2G25450, AT1G24330, ACP1, AT4G04525, CDEF1, AT1G79240, DCP1, GRP20, MYB10, AT2G28940, ATOBGM, AT1G11410, AT1G65230, OPT3,
ABCE1, TT16, AT2G28680, AT5G28470, AT3G25030, AT3G29630, AT1G79529, PDF1, AT5G52580, ALA2, G18F, AT5G61835, RXF26, AT3G55230, AT5G49555, BGLU8, AT3G44840, ERF53, CYCB1;4, NFD2, AT3G03290, CYP718, AT3G15870, SERK4, AT3G23750,
AT2G45403, AT2G05830, AT3G23175, LCV1, AT1G36050, AT4G25070, AT2G01810, AT3G04590, AT2G41670, ALC, AT1G24320, AT2G24400, UMAMIT34, OBE2, AT1G53790, LCR29, AT5G24620, AT1G48390, HSFA2, AT1G04000, BAT5, emb2742, AT2G10260, RLP40, CYP711A1,
RALF23, AT5G29805, AT3G25870, AT2G13470, AT4G08395, SMT2, AT3G09010, AT3G58430, AT4G25550, AT2G10960, AT1G53560, AT-HF, AT5G28300, AT2G47870, AT5G11620, AT1G30757, MIR414, AT1G67570, AT5G15845, DGK2, AT1G49405, NRPB6B, AT5G53775, AT4G12670, AT2G29660,
AT4G13110, AT3G50190, AT5G63370, AT1G65140, ET2, AT4G21910, LAC13, AT4G01355, FIP1, AT4G08380, AT5G53750, PAD4, AT1G06475, AT4G16670, ABR1, AT1G34510, AT4G24480, MIR156a, MES15, EXPA21, AT1G22630, AT1G29090, AT3G11930, LTPG1, AXS2,
SCL28, AT4G35270, WRKY11, AT3G53580, AT3G45673, SK32, AT5G02870, AT5G15200, AT4G30060, AT5G13200, TED6, RBP47A, FIM5, AT3G15604, AT1G55152, LSH1, CCX4, AT3G13335, TT2, CSP41A, CBR, TTN7, ESR1, IAA13, AT2G15300,
EXT-like, AT1G10150, CYP714A1, AT5G26710, CRK3, CSLA11, AT2G13431, AT1G06420, AT3G12130, AT1G60910, AT5G50910, AT5G25270, ASG4, BT3, AT4G00238, AT4G26310, AT4G14622, AT2G30160, AT5G63340, AT3G13403, MDAR1, VPS45, AT1G61770, AT2G14289, IAR1,
PLAT3, CYP710A1, MES4, CIPK1, PIL5, AT3G05675, AT3G63003, AT1G76510, AT1G10419, AT5G54980, AT5G53030, AT4G16695, AT1G75670, XRCC2, SGT1B, NERD, AT3G47680, AT5G09700, AT1G74370, YAK1, ZF14, AT1G52800, AT4G10320, AT5G60330, RFC1,
AT2G34360, AT3G53960, AGL17, AT5G07670, ATN1, SCPL9, AAO3, AT4G05040, BUBR1, AT1G02405, TBL21, AT5G40110, BST1, YUC3, AT5G48220, AT3G28915, AT1G22810, THO1, AT2G02630, AT3G01630, EIL3, AT-IE, AT2G43745, AT4G07932, AT5G11500,
AT5G44630, AT3G48840, AT5G46600, AT2G01275, AT4G32970, TRM4, AT2G19850, AT1G51270, AT3G45638, AT3G44190, D2HGDH, CYCD5;1, AT3G55470, AT4G22850, AT5G53500, VIP5, CSLG3, AT4G12690, AT1G70340, PXY, AT5G51300, AT3G32425, RH8, AT1G64650, AT1G54955,
AT3G08630, AT3G16850, PIP5K3, AT3G06750, AT3G10810, AT5G63960, AT1G59910, XTH33, AT3G15450, DGK6, UGT78D2, SAF1, MYR1, SVB, PIN4, LHCA3, FIP1[V], CYP704B1, AT3G16940, DOF4.5, PUB49, NYE1, AT1G47400, AT4G34480, AT4G10210,
CA1, AT2G45685, GPDHC1, PKDM7D, PS2, AT5G28760, AT1G80530, AT2G03000, AT4G16650, GH9B15, UBP1, TBL32, AT2G24560, AT5G40590, ERF15, EXLA3, UBC3, AT2G31930, AT4G11380, chr31, AT5G45630, CIP1, AT3G53950, AT4G31880, CP12-2,
AT5G14260, XTH31, AT5G53830, AT5G17795, AT1G11100, AT1G50720, EIN2, AT5G33432, DAU2, AT5G52620, AT4G40050, AT1G55430, AT1G68200, AGT3, EIL1, AT5G51580, OHP, AT5G25415, AT1G49170, CYP76G1, AT4G03380, AT3G20260, XBAT34, HHP1, EXPA9,
AT2G31981, BRIZ1, UBP1A, DRNL, AT3G49280, AT3G52920, AT3G02880, CYP705A4, AT3G07260, AT1G20240, VSP1, AT5G44060, AT5G47260, PI-4KBETA1, AT1G03990, MYB3R-3, TBL13, AT3G27825, AT1G30590, AT5G50120, AT2G01023, AT4G13455, AT3G60972, RCD1, RSL2,
UGT74D1, AT1G77090, AT4G29020, AT2G24030, MIOX1, PLDGAMMA2, AT5G45740, AT5G15070, ECHID, AT1G11112, PEX11B, AT2G16810, AT2G01600, AT5G65320, AT5G42060, UTR2, AT4G38710, MUG8, AT1G43770, ATERDJ3B, AT3G15740, AT4G14020, AT2G38646, AT1G79970, AT4G08830,
HA2, AGL49, ABCG2, AT3G18170, AT5G40155, AT1G09280, AT5G62260, AT5G15546, AT3G61920, AT4G01130, AT4G03540, MYB54, CEL5, AT4G19590, AT2G20320, ALDH7B4, AT4G12540, GAE6, CKX5, IDD14, AT4G14980, RGLG2, AT2G37440, AT1G65050, AT1G72660,
AT5G25530, B70, CIP7, AT4G23103, AT4G22050, AT4G08740, AT3G52250, RLP13, SGP1, FRB1, NUP155, AT4G18540, GOS12, AT3G42540, AT5G65030, AT2G46220, AT2G29030, AT5G51970, YSL5, AT4G09630, JAZ10, emb2191, CYP702A8, CSA1, MAP1B,
AVA-P1, TBL6, AT5G66340, ABA3, AT1G51310, AT3G25810, AT2G28240, ATG13, LCR32, pde194, AT2G34355, TAF6B, PHB3, AT2G10614, NSH3, TRN1, AT5G12970, AT1G02150, AT1G62330, AT4G27640, AT2G33710, AT3G14880, AT4G34760, AT1G76600, CYSD1,
AT4G34750, AT2G48160, AT1G63610, AT3G15910, AT5G17930, AT5G67130, AT4G21820, UND, AT1G64255, AT5G57345, AT5G25800, AT5G38730, PP2-B11, AT5G31804, AT3G14240, AT5G53635, AT2G23808, AT5G16340, AT5G05530, AT5G23110, AE7, AGP40, AT3G15800, UVH3, AT5G62750,
AT5G02240, RHS12, AT5G26050, AT1G07280, AT5G59250, AT2G13720, VAB2, SS4, AT3G24030, AT3G50520, AT4G38690, MFP1, AT1G09245, AT3G06760, AT4G31440, AT5G36293, AT3G02420, GATA13, AT1G80140, APL3, AT5G12000, AT4G26730, ABCI8, AT3G09080, AT1G75720,
AT1G33110, AT3G08640, UGE1, AT1G63140, SK21, AT4G03420, AT5G26620, AT3G20978, AT4G33070, MIR166e, YAB2, AT3G54790, AT1G49450, RLP31, AT1G19715, SEP3, LSM1B, CUL2, AT2G23700, AT1G66020, AT2G29340, AT1G18265, TTL2, AT5G19257, AT3G02468,
MUR1, AT3G25260, AT4G10470, YSL2, AT5G37870, ILR3, AN3, GER2, RAPTOR1, IQD23, AT4G34560, MYBR1, AT1G58420, AT4G20310, AT1G11050, AT1G23120, MAPKKK19, TBL31, NIMIN-3, AT3G63233, AT5G28960, AT5G44574, FT, AT2G12475, AGL94,
AT2G25390, AT4G36850, SDH2-3, AT4G11860, AT4G17780, RHL2, GAE3, FMO GS-OX4, AT2G01422, AT4G09150, AT1G05930, AT1G35640, DIN11, AT2G32430, AT4G13530, NGA1, AT2G31730, AT4G25370, HIR2, HB51, AT3G62200, AT5G11900, AT3G03960, AT4G30872, GAMMA-TIP,
EIF3B-2, AT2G37700, TBL10, AT3G17570, AT3G21330, AT1G09130, AT2G11830, AT1G76610, UTR3, CYP82G1, AGAL1, AT4G15080, ATK3, ASG2, AT1G61080, AT2G01840, WOX14, EME1B, LPAT3, BEL10, NHL2, WAT1, MIR172b, AT5G34848, AT1G64460,
AT1G03140, AT2G13840, AT2G47530, AT5G16740, AT3G50200, PAP24, AT3G06240, AT1G16180, CEL2, CESA1, AT5G06400, SIK1, AT3G17110, MSL6, CYP705A5, AT1G78280, D6PKL1, AT2G22100, AT3G08960, AT1G48490, AT5G32450, RHS18, HDG1, MEE55, RGP4,
AT1G10140, CYP94B1, AT5G28776, AAP2, AT4G37290, AT2G17850, AT1G09920, AT4G15630, DIR1, MENG, AT3G56140, AT2G30105, AT5G35023, KCS4, PDLP6, AT3G56580, AT4G08872, CM3, MGT4, GRF2, CARAB-AK-LYS, AT4G23120, MBD3, IDL1, AT3G18560,
THA2, AT5G15940, PUP4, MAP70-3, AT4G18310, AT1G07220, AT1G12015, AT2G14570, ACLB-1, MYB25, VPS9A, AT1G18950, AT3G07170, AT1G48650, AT4G02160, AT4G09880, UMAMIT17, AT5G15790, CYP705A24, AT4G26670, AT2G36835, AT4G07790, MIR160a, PDE327, AT2G06770,
AT5G51490, AT1G72250, ATRER1A, AT1G04230, HIPP25, AT4G11911, AT1G56460, AT4G28330, FAR8, EDS5, AT3G10030, AT5G38980, PTAC9, AT3G44205, AT3G50160, AT1G33230, SNRK2.7, AT1G01080, AT4G00070, AT1G70780, TRM3, AT1G54320, AT3G62140, AT1G71280, AT1G01130,
WCRKC2, CID9, AT5G03510, AT2G28690, COX6B, AT1G45035, PUM14, ORP4B, AT1G16445, CLC-C, PAB4, NAC032, BAM3, AT1G21680, AT2G14835, CYP71B7, AT1G07119, AT5G16330, AT1G45150, AT5G09850, AT2G46140, MSH4, RECQSIM, AT2G28085, AT1G60670,
AT2G44400, TXR1, AT4G34550, HA8, AT5G02460, AT5G46450, AT1G76270, ATSYTF, MUB6, AT1G50732, AT1G34047, AT1G75140, XTH29, GDU6, FMO GS-OX1, AT1G19880, PIP, AT4G09340, AT5G66080, AT5G03750, PHO1, EXO70C2, AT2G35810, AT1G23037, ABCG40,
AT4G31660, AT3G49730, AT4G15240, AT2G26240, ABCG35, CIPK4, AT5G12400, AT3G20820, AT5G38310, AT2G42990, AT1G35370, AT2G27980, AT5G27505, AT2G36410, KNAT7, FAD2, AT3G48760, DUR3, AT3G29720, AT3G22770, AT5G45410, AT5G37000, GCN2, UGT88A1, AT3G11325,
AT1G12050, AT3G20898, HB24, AT1G48870, AT4G09160, HCF107, AT1G30750, NBR1, AT1G35560, AT4G03030, AT2G28360, AT3G20720, iqd17, AT2G38420, AT5G43710, AT5G22480, AT5G11560, LIP1, AT2G42130, WIT1, AT3G56230, MIR169i, AT5G02220, AT1G75260, AT5G12040,
RLP29, AT1G02420, AT1G66345, AT2G13469, DRT112, AT4G12700, AT5G11720, AT5G45730, STP6, AT2G46520, PIN3, AT1G16360, TET13, CPFTSY, AT1G45063, PFD5, AT4G14420, AT5G05070, AT1G11210, AT2G20790, AT5G65980, OASC, AT5G47510, MYB26, AT1G78530,
GRF13, AT4G19910, AT1G15200, AT3G42047, Cpn60beta3, IRT2, p24beta2, AT5G10235, AT4G13160, AT3G44610, AT3G42820, AT3G54290, ESP3, QWRF2, EXPB5, AT1G44180, AT1G14270, PPC1, HCD1, GLP5, AT1G76965, AT4G36610, SAP130a, AT2G40720, FKBP13,
LDA, AT3G05560, SOL1, CLPP3, ETFALPHA, AT3G55600, AT2G40450, NSP1, MIR778, AT4G00520, AT2G32970, NDPK3, AT5G09500, AT3G27220, AT2G45700, HMA1, ABCB28, AT5G36200, AT3G42390, AT1G47280, AVP1, AT3G49310, AT1G26930, AT5G57181, AT3G43880,
AT1G14040, AT2G03490, AT1G33320, AT4G24060, AT5G23840, AT1G28820, AT5G19440, AT3G04540, AT1G36420, AT4G26130, ADL6, AT4G18920, AT2G13146, AT4G19920, AT3G15578, CINV2, ABCG33, AT5G15175, AAP3, AT4G28397, AT3G32904, MAG2, cICDH, AT3G15010, AT1G77250,
AT3G62430, AT3G06470, AT3G14480, SCL3, RAD52-2, AT1G80520, AT2G34510, XI-I, AT5G62576, IQD29, AT1G27520, SGT, AT5G03330, AT5G64572, AT5G61890, JAZ6, AT5G08720, WAG1, AT3G45190, IAR3, NUDX23, GLT1, DPBF2, AT5G07980, CHX19,
AT1G11940, CYP78A7, AT5G35738, KCS19, AT1G22510, AT5G23650, RAD5, PAP15, SRS6, AT3G21610, AT5G54880, AT3G01170, NRT1.8, AT2G22530, AT1G15800, AT3G27400, WRKY35, AT5G32513, AT1G18170, JR1, AT4G24750, BRG1, AT4G20470, UGD3, AT3G18362,
AT1G11608, AT3G42770, AT4G06632, AT1G07120, ZPR3, ABCG17, SBP3, AT3G59390, AT4G08110, CcdA, GLR2, AT2G18323, AT1G27220, AT5G38890, AT2G28200, VFB2, ABCB15, ERG28, AT1G79640, AT5G14860, AT5G42760, AT4G31150, AT4G07525, AT2G10940, AT3G27865,
UBC30, AT5G46900, HIPL2, XK-2, AT3G24210, SUVR4, AT3G52072, CRTISO, PECT1, AT1G27595, AT4G39925, AT4G35080, AT3G01980, CXE20, CRF10, DHAR3, AT2G01050, PRP40A, AT5G48940, AT2G32415, XERICO, GONST1, AT1G55790, AT5G04970, AT5G56890,
AT1G14600, DR4, AT1G21590, UGT73B4, AT3G07900, TIR, AT4G10613, AT1G19030, ABCG34, HB21, AT3G13800, AT4G23540, MAM1, AT1G05805, ERF3, AT5G37442, AT2G40925, AT1G26100, AT2G45600, AT1G35180, AT5G43740, AT5G15300, ABI3, AT4G31080, AT3G07030,
DFB, ANX2, AT5G35416, AT4G21895, AT1G18735, LDL3, AT1G20880, AT2G26135, AT5G63270, GMII, AT3G22961, PHT1;7, CLPS3, BGLU46, AT3G23109, AT2G24310, AT3G52170, CHX25, AT5G19740, AT2G27200, NRPC1, HSP23.6-MITO, AT2G42485, AT1G14315, AT4G03876,
AT5G53150, AT1G01490, ATPXG2, AT3G19500, AT4G09810, AT5G41670, CMT3, TTN5, AT1G06790, AT1G65000, AT4G23950, AT2G38430, FLA5, AT3G57450, MKK3, PME5, AT3G44950, CVL1, AT5G19480, AT2G04940, AT2G14860, AT5G66816, AT4G29760, AT4G21903, KNAT4,
AT5G61680, AT2G43300, AT5G04310, AT4G37553, HUB1, AT5G56365, AT4G22380, MIR839, ABCD1, AT2G30830, HEMA2, AT1G63490, AT5G35205, FIE, FIB2, BB, DOF2.4, AT2G44500, AT1G28815, PCS1, nPAP, iPGAM1, SCI1, AT5G40790, AT5G02180,
AT3G60200, AT2G39020, AT3G24250, EULS3, AT3G13210, RLP11, AT3G08790, AT1G26610, AT4G37235, AT1G53635, AT1G24350, AT2G41440, AT5G55550, AT3G53403, AT3G44960, AT5G50350, MYB82, CNGC1, AT5G11460, NINJA, AT5G25300, AT5G14090, AT3G59845, AT4G02740, SDG2,
AT5G02070, AT1G33090, AT1G21670, ERL1, AT2G07030, AT1G31690, BG1, AT5G64270, AT4G39810, AT3G50380, AT4G02100, AT5G19390, AT1G05660, NTMC2T2.1, AT2G37650, AT4G23080, AT5G48550, AT5G02690, BLI, AT1G73180, FCA, AT3G56160, AT3G14890, AT5G64342, FMO GS-OX3,
TPX1, GC5, UPS4, AGP4, AT5G25950, CYP705A6, AT3G14780, ARF19, CNBT1, AT5G02580, AT5G44270, ZML2, AT5G43570, AT5G19900, AT3G51265, AT3G02770, AT1G51130, EXL3, AT5G59140, RGXT3, AT2G07811, RGF6, OTLD1, AT1G61255, FLA9,
APG7, AT5G35780, AT3G56260, ARF16, AT4G17420, AT2G12646, AT5G57650, AT4G10580, AT4G38650, AT5G26960, AT2G43375, AT1G20640, AT4G20820, AT5G35230, AT5G06370, Pnsl5, AT2G25780, AT1G14590, AT2G44420, AT1G25472, AT3G09030, AT5G24318, AT3G49200, AT4G25692, AT3G52480,
AT2G05110, AT1G76000, RHA2A, AT2G47440, AT2G37150, AT1G05790, ABCG5, AT1G35710, AT1G32410, AT1G70650, TSA1, MYB9, MTHFR2, AT5G05140, MAA3, AT1G79470, AT5G36905, AT5G41630, MAD1, EMB2296, AT5G64950, AT3G49055, SCC3, AT1G55760, LSH10,
LTI65, bZIP70, AT3G23900, AT3G06270, AT1G72350, DIR6, EMB2016, AT3G28450, AT1G67820, AT1G15840, AT5G16010, PLA2-ALPHA, AT1G26710, KEG, TLL1, ABA1, AT5G04460, AT1G08280, AT3G02430, AT3G55677, AT2G39170, AT2G44820, SNL1, AT2G18540, AT4G33980,
AT3G59940, CLC2, MYB66, TBL45, WRKY34, GAMT2, AT2G33855, HCF106, AT2G35130, DAC, F3H, AT1G23300, AT5G43950, NAP57, AT5G17700, TRM13, GONST2, AT3G29032, SBT3.12, AT5G32875, 4CL2, AT4G08650, AT5G43770, RAV1, PDLP3,
CXE12, AT5G62780, CYP77A6, AT5G38160, AT3G28830, SUT2, AT3G51400, CIPK25, MES13, AT1G50603, AT1G72800, TBL35, AT3G61690, AT2G37130, RING, AT4G02485, EMB2768, NGA3, AT5G16030, IAGLU, AT2G19610, RGP1, NOGC1, AT5G01110, AT4G03505,
COBL5, AT5G41071, SMU1, RGTA1, AT5G37120, AT2G35605, AT1G67060, FLA11, FMO GS-OX5, AT2G14090, AT3G45256, ERF12, AT2G45220, TPS12, AT1G11740, AT4G13615, AT5G40450, AT3G56870, AT1G24310, SK19, CYP721A1, AT4G11020, AT1G43660, PKp3, SCRL6,
RIP2, AT5G63630, AT3G50400, CRD1, AT1G63950, AT4G10260, AT5G60285, AT3G26730, AT3G56890, AT1G17230, AT2G22426, PPI2, PHS2, MMH-1, P5CS2, AT4G22235, PMP22, SIEL, WLIM1, LHT2, AT2G17305, PRT6, AT3G21100, AT3G03570, AT5G65274,
AT4G29240, AT5G12980, AT1G24530, GGT1, UXS4, EIL2, TLP11, FRS10, AT3G49832, AT4G38215, AT1G11730, AT3G02320, AT2G27180, AT1G30130, AT5G12360, AT3G46086, AT5G58200, AT2G04280, SQS2, HCT, AT2G14950, NAC017, AT1G26590, RLP19, AT4G32360,
AT3G54800, SIS3, AT5G14830, AT5G39940, ERF104, AT2G29710, AT5G56190, GrxC5, AOX2, AT3G49000, AT3G23245, AT1G21920, emb2394, AT3G57340, AT5G35450, TED7, AT3G03870, AT3G32029, DAW1, AT5G47250, ALMT9, AT5G49260, AT5G45475, AT2G31590, FRL2,
AT3G26920, AT5G46160, AT1G23590, AT1G49032, AT2G18010, UMAMIT40, EMB2369, WRKY32, AT3G28430, AT3G53140, CKA3, AT5G45310, AT5G11360, AT1G29025, AT1G20990, AT2G10530, AT4G15150, NPH4, AT3G42850, AT3G01325, AT5G04060, AT1G24000, AT1G69150, AT1G76740, AT4G03566,
CRCK2, EXL7, AT5G54700, AT4G16870, AT5G20820, AT3G27416, AT5G38830, AT1G30090, AT3G42783, AT5G27395, ASHH4, AT2G24650, ATG12A, GA2, EDA10, ATL6, AT5G67488, AT2G12320, NAC049, AT1G36095, QSOX2, AT2G44220, AT1G05170, AT3G30300, CRF6,
AT1G42440, AT3G46680, AT4G28780, SC3, AT2G17010, EMB2423, BEH4, AT1G16480, AT1G57590, TAF15, AT5G17820, CYP710A3, AT4G10030, HAB1, UBC5, RLP38, VEL1, AT2G42950, AT1G37037, MIR866, FEY, AT5G45700, AT5G42360, LHT7, AGP24,
ATERDJ3A, AT1G08845, MIR172d, AT4G17914, AT3G14510, AT2G47970, DTX35, PTAC15, LCR76, NDB4, BIL4, AT1G69800, AT1G02990, ETP1, AT4G03740, AT4G35240, ACBP6, CYCA1;2, AT1G68270, TOPII, PUCHI, AT3G27200, AT5G23520, AT4G40085, MIR159a,
AT3G30122, AT1G58590, ABCA8, DML2, AT4G31340, AT1G66880, AT2G44760, AT3G20850, CESA5, AT4G36052, PSY1R, AT5G45840, HAT2, AT2G03370, AT5G35375, AT1G63010, AT2G32487, AT4G08094, AT5G28145, AT2G12660, ATU2AF65A, SNOR77, ELF4-L2, AT2G28870, AT4G31350,
AT5G41401, AT3G47560, AT2G30850, STRS2, CESA2, MEE65, AT3G47540, IQD11, AT2G26190, CASP5, SDH1-1, AT1G44707, AT1G57790, AT1G23440, AT2G07806, ATP-PRT2, AT2G01820, AT2G28430, AT1G02030, AT1G52820, CUE1, AT4G35165, AT2G30820, AT5G43240, AT2G33410,
SHM4, AT4G38010, AT1G77460, AT5G16550, SESA1, AT4G00200, ERCC1, cPT9, AT3G58800, ASP5, AT3G13690, AT1G05380, ftsh4, AT4G33690, AT3G46080, GulLO4, TGA4, NST1, FWA, WRKY39, LOV1, AT3G44325, AT4G08790, AT3G30250, AT4G21500,
AT5G37430, AT4G28230, AT3G48060, AT2G40630, AT5G45720, MYB53, AT3G07500, AT1G15810, SKS6, AT4G04750, AT3G08490, AT2G32640, AT5G35935, AT3G01830, AT4G03010, AT2G22520, AT3G24780, AT3G17845, AT1G33160, AT3G45070, CYP84A4, AT1G04150, PERK14, GDU2, GPAT6,
AT5G25280, AGP10, AK-HSDH I, AT2G25300, RTFL11, AT4G20830, CPZ, AT5G42560, AT1G69450, AT4G02040, AT4G36808, VPS24.1, AT1G30945, NCED9, AT3G19895, MYB12, AT3G48120, PUB39, AT1G27710, BUD2, ABCG26, LOG7, AO1, LAF1, AT3G61160,
AT2G20463, ABCG8, ENODL11, AT1G74790, GGPS6, KAT2, ELF7, AT3G20390, AT1G70944, AT5G55340, HSFB3, AT4G32960, AT5G38240, SMO1-1, KCS20, AT1G77730, AT1G77122, VDAC3, AT3G61560, AT5G42680, SDG21, AT2G22241, AT5G32610, AT4G32700, AT2G07000,
bZIP58, AT1G67856, AT2G11280, AT4G19360, AT4G35880, AT2G01010, GA2OX2, AT1G72170, CARA, AT5G14130, CAD6, AT5G37320, MCM2, RGF8, AT1G21140, AT5G44990, AT4G11580, ACR9, AT3G14470, AT1G55340, PUT4, SDG4, FMO GS-OX2, AT1G80380, AT5G65820,
AT3G28790, AT2G39560, AT5G46220, AT3G29620, SDG35, LDL2, AT2G05910, AT5G06750, AT1G80831, AT2G44800, CDA1, AT3G05602, AOS, TTL3, LGT8, AT4G03364, AT4G16447, AT1G33709, AT4G06598, KTI1, ENODL5, AT4G13450, AT5G56390, AT1G27750, AT5G10970,
AT1G22890, AT4G13960, AT4G32330, GRP4, AT5G61445, AT1G28030, AT5G37710, HPR, TRM17, MED22B, STO, CW14, HAF2, LAS, AT4G01730, GSR2, AT2G47670, AT3G48058, NAKR3, AT3G22022, AT4G22960, AT3G15220, SCRL9, NDF5, AT1G12470,
AT2G17110, AT3G58860, AT3G16712, AT4G20040, AT2G02870, AT2G37030, PLL2, AT1G68680, AT3G26110, PDC3, CYP51G2, AT5G22170, GH9C3, NDL2, DRP3B, AT4G31490, NSP4, AT2G36355, NRPC2, AT2G20760, SR, NIT3, AT3G59610, AT2G02770, RPS28,
AT1G69572, SULTR3;4, AT5G56260, MNS1, TPPJ, AT2G38970, AT4G24730, AT3G46186, AT5G23710, AT1G37080, AN, AT4G16530, SOT17, VTC5, EP1, AT1G29370, AT2G14550, AT2G44130, AT3G26050, AT1G67050, AT5G51780, AT1G52660, GR-RBP5, AT3G21755, AT1G45120,
AT1G51840, AT2G45540, AT1G17930, AT2G28315, AT3G58450, SDH7, AT5G36903, FLA3, AT3G59640, 5PTASE11, AT3G15980, CUL3, AT1G54850, RNR2B, AT5G49945, SNOR37-2, RIC3, PTAC5, AT3G45200, SUR1, AT1G01500, AT1G29820, AT1G44224, AT2G20080, AT1G03260,
G3Pp5, ERD3, AT2G28507, AT2G05320, AT1G50470, RPD1, AT5G38360, AT2G37200, AT2G42835, AT5G35756, IPMI2, AT5G02740, AT3G02250, AT4G15430, AT3G29240, AT5G05657, AT4G23490, AT5G34930, PLDP2, RSW3, AT2G03913, AT3G23145, UGE2, RAD51B, WRKY69,
AT1G09190, SCRL14, AT1G43171, UBC20, GATL7, PHT1;9, RABH1e, PRN, RGTB2, AGL8, AT4G19370, AT3G07195, AT4G00890, DRP4C, AT3G12650, AT1G13940, AT5G13225, AT1G33600, AT4G21920, AT3G56360, RL1, AT1G43070, PUB24, AT3G13990, AT1G24095,
AT3G30145, AT3G29772, AT3G51930, AT3G18310, AT5G23180, ERF6, BOR1, AT1G15825, AT5G44255, AT1G66810, AT1G08390, AT2G33435, AT3G47836, AT1G27900, PER4, MTO1, AT2G38830, SBE2.2, SMO2-2, PK1B, CRR28, AT1G48970, AT5G08480, AT1G69160, AT2G21210,
AT1G44810, AT5G49525, AT1G43195, AT3G18530, AT1G71110, TAA1, AT5G64010, AT1G24068, AT5G35290, AT1G14180, AT2G23300, AT4G22720, CSTF77, AT2G34750, AT5G35570, PAC1, AT1G07885, NAC042, AT2G04060, AT4G37080, HAC4, AT3G07310, AT4G06750, AT5G03660, AT5G57010,
AT5G55290, RH39, AT3G30849, AT5G20970, AT5G16280, AT1G59970, CYP708A3, AT1G12070, AT2G15870, AT5G52270, AT3G58165, AT3G25240, AT5G22700, AT1G71170, EMB2083, CYP82C3, AT3G62650, XCP2, AT1G31093, SDG20, IQD19, AT3G11580, AT1G65950, AT4G02405, AT4G14149,
AT3G22415, CYTC-1, AT4G07517, AT1G62820, AT4G00500, AT1G21420, AT4G08330, CIB22, AT2G42360, AT2G14940, EMB3131, CYP706A4, DUF4, AT3G58630, AT1G72860, CYP706A6, AT4G36520, APO1, AT1G27695, RHA2B, AT4G04960, AT4G27852, WIP4, TBL33, BSL2,
BUB3.1, MEE16, KUP10, AGP6, AT1G58050, AT5G06278, AT2G21990, MIR165a, TBP1, AT5G50423, EMB2773, AT1G09575, AT1G04280, TLP5, APC8, AT1G48220, PAN, AT3G05425, AT1G23180, AT5G44080, AT1G51990, AT4G02340, AT5G52790, VLN2, ORC4,
EDA31, AT1G51580, AT5G56880, CWLP, AT2G27650, AT1G71760, SHM1, AT1G01320, AT5G28180, ATCHX13, AT3G44100, REV3, AT2G15555, DSPTP1, AT2G02730, AT1G61390, TMT1, AT4G15390, AT5G48800, AT1G80930, AT1G71710, sks11, AT3G13770, ChlAKR, AT5G63120,
LUT2, AT1G32360, MYC2, EMB2453, AT2G15580, AT1G19660, AT5G56368, AT4G02360, ACD32.1, AT1G15030, UCP2, AT1G12211, 4CL3, AT1G49938, AT3G51660, ROPGEF3, ATPMEPCRD, AT2G12900, VPS35C, AT2G30150, MLP168, FIS2, PGGT-I, ILL6, UBQ9,
MLP34, AT3G20280, SS2, AT1G24485, AT4G34170, AT3G46300, AT5G46930, scpl40, STR18, MOR1, CNX5, BGAL10, AT5G51150, AT5G15050, AT5G40060, AT3G58930, AT3G56310, RAC6, AT5G03600, AT4G16105, CDKB1;1, AT5G64820, GH3.9, AT1G50620, AT5G42880,
AT5G21100, AT5G49640, AT5G45113, DGK4, AT2G24110, TOR, VDD, AT5G15740, PKP-BETA1, VPS60.1, AT1G74250, GA1, sks12, AT1G14120, AT5G22780, AT5G40140, SBI1, IAA34, CYP81D8, AT1G64370, AT4G14360, AT1G52320, AT2G41360, AT4G13285, AT3G17675,
AT1G33770, AT3G10210, FRS6, AUR3, AT1G27030, AT5G39600, AT3G08890, AT3G48960, AT1G32420, AT1G53163, SHM2, SOS4, AT4G18670, AT2G39860, AT5G66053, AIG2, AT4G21950, TPR2, AT4G16140, PIP1B, AT4G07945, GH9A4, INV-E, NUP1, PAP17,
AT2G43620, CLPB2, AT2G29679, PIS2, AT5G05720, AT4G19150, AT2G17000, CYP709B2, AT3G04780, AT4G28652, AT1G22010, AT1G24580, AT3G48410, AT4G26540, bZIP6, PROPEP2, AT1G04380, AP4.3A, CYSC1, AT1G05770, BCDH BETA1, RPN10, SYNC3, TPR1, UBP11,
AT2G06880, RPT2a, AT5G45760, AT1G52430, CPK23, AT5G50940, AT5G41300, ARI1, AT4G36440, BRG3, AT2G25360, AT2G40580, BZR1, AT1G03510, EBF1, CYP72A9, AT3G30405, AT5G63740, AT1G21780, AT2G34350, AT2G24280, AT2G22200, AT3G55735, AT5G28750, AT1G61960,
ACA11, AT3G47580, AT5G65170, AT4G22753, AT4G13330, AT2G27320, AT4G12530, AT5G37880, AT1G66930, AT3G06210, AT4G14900, EXP3, AT1G52347, BSK11, AT5G65687, AT3G17160, AT3G17998, PIS1, AT1G43150, AT3G57420, GCS1, AT1G31870, VLN3, AT3G45490, ATS,
CID5, PnsL3, AT1G66690, CPK15, AT2G11600, AT4G23910, MDAR6, DIR5, AT4G19720, AT5G53570, AT4G16442, AT2G25650, SAUL1, PSAD-2, IRX6, AT2G30120, AT4G17915, PTAC4, GPK1, RCF3, NAC085, ATB' ALPHA, LOG6, WAKL6, AT3G05610,
SNRK2.4, UGP3, RPS6, GSO1, CSD2, AT4G17085, MIA40, CNGC7, BIG, CPD, AT1G23690, AT5G44730, AT1G45010, UGT74F1, AT1G06100, TRX1, AT2G22790, AT2G44030, AT4G24175, AT1G33811, AT5G65615, AT4G10370, AT1G24290, AT4G26630, CLV2,
AT3G53360, PGP10, AT2G01510, AT1G07080, AT4G07812, AT3G52670, AT5G11940, AT1G69680, AT3G09310, ACOS5, AT1G64385, AT4G24410, GGT2, BPS1, AT2G20620, PRL, HVA22H, CYP705A8, AT3G20170, AT3G13430, CYP81D1, SRS4, COL9, AT1G69060, UCL1,
AT3G46206, AT1G78070, AT5G53220, AT3G22030, AT4G12410, AT1G35513, AT5G35069, AT2G43945, AT2G20740, AT3G10116, C4H, MEE20, PERK1, ATRX, AT5G43695, GLA1, PUB45, ATK4, SDHAF2, AT5G22550, AT2G42020, AT1G50130, AT3G50840, GDH3, AT4G36150,
AT1G72430, AT3G06610, AT5G66220, ELI3-1, AT5G34869, AT3G10590, AT4G17250, MIRO3, AT1G76050, ZAT6, ELF5, AT1G27200, AT1G10410, ACA4, AT1G12390, IMPL1, AT4G34310, DIS1, AT5G31838, AT4G19570, ETG1, HKL3, RBL6, MAB1, AT1G01980,
AT1G68400, AT4G06556, RAP2.10, LOB, PSAG, AT1G57906, AT3G06570, AT5G11470, AT3G43657, AT1G72620, AT3G11415, BTS, MEE62, SUVR5, UVH1, DPA4, AT1G61700, AT5G12950, AT2G19000, AT2G45126, AT1G48210, CBL1, PERK8, AT2G21220, AT4G17910,
AT5G16660, DUF5, AT3G52100, GSTU27, AT3G52605, AT3G55840, SPT16, AT3G49350, AT4G04635, EC1.1, AT5G59055, AT2G36160, AT5G42140, PCR2, AT1G55750, AT5G49790, HB23, AT1G32910, AT5G10310, AT2G19385, SLO2, AT3G26100, ATG8H, FaTA, ESP1,
AT1G44608, INT3, AT2G24760, AT1G69580, AT5G67510, AT5G47050, ULT2, AT3G08570, AT5G54200, ASL15, SFR2, AT5G32136, AT2G41233, CAT7, AT3G42810, AT1G29475, AT1G49250, AT1G51745, AT5G35320, AT3G25190, AT1G77190, AT4G04670, TKL, AT5G60800, AT2G44735,
AT3G58600, AT5G37795, MLP28, GIK, AT3G27630, AT1G22040, MIR776, KAT1, AT5G35207, KCO3, UBP9, AT3G54250, AT4G08485, AT1G35920, WPP1, NFC5, AT2G11640, CB5-B, AT1G63820, AT1G43900, ATVPS33, AT5G60710, ERS, TLP2, AT5G27715,
AT1G17960, pBRP2, AT3G62890, AT3G50665, AT5G19030, CP12-3, AT5G19930, ABCI13, FAB1C, AT2G32179, AT4G34670, AT2G01667, BBX14, GAUT2, AT5G23830, AT5G27280, AT3G60730, AT4G22120, TAS1C, AT3G43005, ABF3, AT4G15053, EC1.4, AT3G17365, AT5G24320,
AT2G22280, AT5G24350, AT3G43126, ADT4, AT3G07010, AT3G57380, AT3G10350, MYB6, AT5G13548, AT3G42792, AT5G27238, CAND1, AT1G33710, PAF2, AT3G33494, AT4G15260, AT5G28525, AT4G01290, GGPS3, EXPA12, AT2G42370, AT5G51680, AT5G04885, AT5G38130, AT1G73445,
ASIL2, AT5G25305, SDH6, AT5G45595, AT3G11530, AT4G24600, QKY, TGA6, AT5G46080, LTPG2, AT1G16350, CRK34, AT5G16730, AT1G55470, AT5G52552, AT2G27228, AT5G63100, AT2G25130, AT3G24040, MRLK, AT1G01260, PIRL1, A/N-InvD, AT3G27350, AT1G48090,
AT4G28450, PP2C74, PPCK1, AT4G23470, AT1G29790, RUP1, AT1G42430, AT5G17630, SSN2, AT1G30700, AT5G58640, TPS5, TAFII21, RHC1A, AT1G79120, AGP17, AT1G78010, RPS1, AT1G45760, AT5G24610, DREB2A, MMZ1, AT3G28412, DCP5-L, AT1G64250,
AT4G17680, AT5G23540, AT5G17570, AT3G04220, AT3G61210, AT5G42310, AT1G78060, UGD2, AT3G09620, SYP21, AT1G53010, EXL2, AT4G29905, AT1G04030, AT5G24880, AT5G22270, CPK21, AT1G45160, PBC1, AT1G28400, AT5G60720, AUD1, AT1G69650, AT1G44790, RFR1,
AT1G11655, AT1G13360, AT5G51390, SAC8, AT3G21480, BRI1, ABCG16, AT1G09460, AT1G06440, AT5G25451, AT2G16980, AT2G47250, EX1, AT3G56080, AT3G43960, AT5G04160, AT1G09110, AT2G41610, AT5G63440, AT5G01870, HWS, YSL8, AT1G50280, AT5G05320, IMPA-9,
PyrD, AT3G05950, AT2G07791, GLR3.5, ftsh9, DPD1, AT2G30032, POR C, VLN4, AT1G57810, UBP19, MTO3, AT5G39910, AT2G05810, AT3G46340, AT1G19970, MET18, AT5G01890, AT1G49830, AT1G07440, AT4G38660, AT5G04860, SK20, AT1G51370, OXP1,
RABA1f, AT5G40605, AT3G23880, SAHH2, AT3G07568, AT1G20670, AT4G31450, AT2G46620, GATA17, AT1G73380, GSA1, TGG1, NAC053, AT1G30820, AT1G47655, VAM3, AT4G25672, AT3G50040, RAP2.7, AT5G55670, AT2G23360, AT5G03705, AT1G63860, AT3G59110, AT1G31490,
AT4G06635, EMB2785, AT5G51105, AT3G17500, AT5G43530, MPK19, RARE1, AT4G33060, AT3G10035, AT1G34020, AT2G05632, AT5G55056, AT5G56050, AT3G49230, WLIM2b, HY5, APRL5, AT5G01075, AT5G45360, BZIP34, AT3G01860, THY-2, AT4G06570, Tic20-I, AT1G56700,
AT1G70770, AT4G18530, CPK14, CYP96A9, AT4G38050, AT3G04700, DWA3, AT1G02540, AT5G35555, GB1, PAB2, MUG7, AT1G53260, AT2G42960, F8H, ACLA-1, CYP706A3, AT5G28900, UMAMIT33, AT3G06920, PLP3b, AT5G08240, AAC1, AT5G67455, AT4G05340
